LORVOTUZUMAB MERTANSINE
Homo sapiens, DGIdb

Targets (16):
- TUBA4A (tubulin alpha 4a): inhibitor; ChEMBL
- NCAM1 (neural cell adhesion molecule 1): binder; ChEMBL, TTD
- TUBB2A (tubulin beta 2A class IIa): inhibitor; ChEMBL
- TUBB4B (tubulin beta 4B class IVb): inhibitor; ChEMBL
- TUBA1A (tubulin alpha 1a): inhibitor; ChEMBL
- TUBB4A (tubulin beta 4A class IVa): inhibitor; ChEMBL
- TUBA3C (tubulin alpha 3c): inhibitor; ChEMBL
- TUBB1 (tubulin beta 1 class VI): inhibitor; ChEMBL
- TUBB3 (tubulin beta 3 class III): inhibitor; ChEMBL
- TUBB8 (tubulin beta 8 class VIII): inhibitor; ChEMBL
- TUBB6 (tubulin beta 6 class V): inhibitor; ChEMBL
- TUBA3E (tubulin alpha 3e): inhibitor; ChEMBL
- TUBA1B (tubulin alpha 1b): inhibitor; ChEMBL
- TUBB (tubulin beta class I): inhibitor; ChEMBL
- TUBB2B (tubulin beta 2B class IIb): inhibitor; ChEMBL
- TUBA1C (tubulin alpha 1c): inhibitor; ChEMBL
